HSPB9 (Homo sapiens): relations recorded in MSigDB transcription factor motif sets

HSPB9 has its expression controlled by EGR1; NRF1; SP1.